Organism: Mus musculus
Source: MSigDB 2026.2.Mm, GO biological process

Members (12):
- Camp (cathelicidin antimicrobial peptide)
- Il17f (interleukin 17F)
- Evpl (envoplakin)
- Ppl (periplakin)
- Gata6 (GATA binding protein 6)
- Il17a (interleukin 17A)
- Ppp2r3c (protein phosphatase 2, regulatory subunit B'', gamma)
- Pgc (progastricsin (pepsinogen C))
- Nod2 (nucleotide-binding oligomerization domain containing 2)
- Ivl (involucrin)
- Klk7 (kallikrein related-peptidase 7 (chymotryptic, stratum corneum))
- Acod1 (aconitate decarboxylase 1)

Set: GOBP_REGULATION_OF_ANTIMICROBIAL_HUMORAL_RESPONSE
regulation of antimicrobial humoral response
Exact source: GO:0002759
